# Meliodosis

Organism: Homo sapiens
Source: Enrichr library Rare Diseases AutoRIF ARCHS4 Predictions
Set type: genes associated with a disease
Resource: https://amp.pharm.mssm.edu/geneshot/

Genes (200):
PILRA, TRIM25, IFNGR2, OAS2, NEURL3, C2, MGAT1, GRN, NIPAL4, GBP2, SLC17A4, GJB1, PARP12, ADH1A, IL10RA, ICAM1, NFKB1, LRG1, IL15RA, IRF7, TRAF1, NFKB2, UGT2B7, CD68, TMEM176A,
SLC22A7, RHOG, IER3, AQP9, ZC3H12A, TAP1, SEC16B, LILRB1, SOCS3, TSPAN8, IFIT2, SLC2A6, TNFSF10, SOD2, SAA4, TNFAIP8, IFI35, CYP2C8, ITGAX, CXCL3, TLR2, PRKCD, SLAMF1, BATF2, FLVCR2,
SQOR, GCH1, ASL, CCRL2, LGALS9, STX11, SUSD6, TNIP1, AGXT, TNFAIP2, SLC22A1, IFIT3, ANXA4, PFKFB3, TMEM176B, C8A, LAP3, LILRB3, TICAM1, HNF4A, OAS1, FCGRT, MAP3K8, CXCL8, CTSS,
PTGS2, SDS, RELB, ITIH1, KMO, LYN, CCL3L3, PIK3AP1, LILRA6, ADA2, GPR84, OSCAR, AMPD3, C8B, NFKBIE, MSC, PML, CCR5, PLG, DHX58, OTC, HELZ2, MAT1A, EPSTI1, APOC4-APOC2,
OASL, CCL15-CCL14, LCP2, EHD1, ACSL1, CASP1, THEMIS2, LITAF, MX2, UROC1, NOD2, SERPINB2, ORM2, LILRB2, LILRB5, CYP2D6, ACOD1, SLC43A2, DUSP2, CD4, RNF19B, KCNQ1, SLC15A3, IL1RN, XXBAC-BPG116M5.17,
FTL, CFB, SECTM1, UNC93B1, IRF1, NCF2, ADH1C, SLC25A47, CLDN23, NINJ1, RASL11A, IRAK2, ADGRE2, SIGLEC1, TNIP3, SOCS1, GLYCTK, IL27, TNFRSF1B, DPYS, HCK, COXFA4L3, CCL3, GRAMD1A, SLAMF7,
HPX, IRF5, PLAUR, TNFRSF14, CASP5, PIK3R5, CMPK2, APOA5, PLSCR1, TPP1, RSAD2, AFM, SIGLEC9, CEACAM7, IL10, GPR132, RP11-903H12.5, TYMP, MMP19, LAPTM5, LILRB4, NR1I2, TOM1, TNFSF9, SRC,
HLA-A, FCER1G, HLA-DRB1, CD274, CTSZ, SERPING1, ISG20, ADORA2A, APCS, IRF9, SERPINA1, CD40, MBL2, FFAR3, HSD17B6, CCL3L1, BCL3, VNN1, PIM3, IFIH1, SHFL, GK, IL1B, ADH6, CXCL2
